Curated Gene Ontology annotations of one organism
Evidence codes: EXP inferred from experiment; IDA direct assay

plasma membrane (cellular component, GO:0005886)
- HAK5 (Potassium transporter 5): located in, IDA PMID:38592853

isoleucine N-monooxygenase (oxime forming) activity (molecular function, GO:0102001)
- CYP79D2 (Valine N-monooxygenase 2): enables, EXP PMID:10636899
- CYP79D1 (Valine N-monooxygenase 1): enables, EXP PMID:10636899

linamarin synthase activity (molecular function, GO:0050057)
- UGT85K5 (Linamarin synthase 2): enables, EXP PMID:21736650
- UGT85K4 (Linamarin synthase 1): enables, EXP PMID:21736650

monooxygenase activity (molecular function, GO:0004497)
- CYP79D2: enables, IDA PMID:16126856
- CYP79D1: enables, IDA PMID:16126856; enables, IDA PMID:10636899

potassium ion transmembrane transporter activity (molecular function, GO:0015079)
- HAK5: enables, IDA (occurs in plasma membrane) PMID:38592853

valine N-monooxygenase (oxime forming) activity (molecular function, GO:0102002)
- CYP79D2: enables, EXP PMID:10636899
- CYP79D1: enables, EXP PMID:10636899

cyanogenic glycoside biosynthetic process (biological process, GO:0019756)
- CYP79D2: involved in, IDA PMID:16126856
- CYP79D1: involved in, IDA PMID:16126856; involved in, IDA PMID:10636899

positive regulation of response to salt stress (biological process, GO:1901002)
- HAK5: involved in, IDA PMID:38592853

Organism: Manihot esculenta
